Organism: Homo sapiens
Source: miEAA, miRPathDB Reactome mature

microRNAs (4):
hsa-miR-330-3p hsa-miR-605-5p hsa-miR-29a-3p hsa-miR-218-5p

microRNA set: Role of ABL in ROBO-SLIT signaling
